Gene set: ironresponsive
Species: Homo sapiens
Database: Harmonizome dataset GeneRIF Biological Term Annotations
Set type: biological term
Association: gene-biological term associations from literature-supported statements describing functions of genes
Measurement: association by literature curation

Genes (7):
- APP (amyloid beta precursor protein)
- FTL (ferritin light chain)
- TFRC (transferrin receptor)
- IREB2 (iron responsive element binding protein 2)
- ACO1 (aconitase 1)
- EPAS1 (endothelial PAS domain protein 1)
- CDC14A (cell division cycle 14A)
